microRNA: hsa-miR-576-3p
Species: Homo sapiens
Database: DIANA-TarBase v9

Targets supported by HITS-CLIP (138):
- ABCC5 (ATP binding cassette subfamily C member 5)
- ACACA (acetyl-CoA carboxylase alpha)
- AFF2 (ALF transcription elongation factor 2)
- AFF4 (ALF transcription elongation factor 4)
- ALPL (alkaline phosphatase, biomineralization associated)
- ANKRD13A (ankyrin repeat domain 13A)
- ANPEP (alanyl aminopeptidase, membrane)
- APLP2 (amyloid beta precursor like protein 2)
- ARHGAP26 (Rho GTPase activating protein 26)
- ASXL3 (ASXL transcriptional regulator 3)
- ATP2A2 (ATPase sarcoplasmic/endoplasmic reticulum Ca2+ transporting 2)
- ATP5MF-PTCD1 (ATP5MF-PTCD1 readthrough)
- AUP1 (AUP1 lipid droplet regulating VLDL assembly factor)
- BAMBI (BMP and activin membrane bound inhibitor)
- BCL2L2-PABPN1 (BCL2L2-PABPN1 readthrough)
- BTAF1 (B-TFIID TATA-box binding protein associated factor 1)
- CAPZB (capping actin protein of muscle Z-line subunit beta)
- CCDC93 (CCC complex scaffolding subunit CCDC93)
- CCND1 (cyclin D1)
- CCND2 (cyclin D2)
- CDK5RAP1 (CDK5RAP1 mitochondrial tRNA methylthiotransferase)
- CEL (carboxyl ester lipase)
- CELSR3 (cadherin EGF LAG seven-pass G-type receptor 3)
- CEP135 (centrosomal protein 135)
- CFL2 (cofilin 2)
- CHST11 (carbohydrate sulfotransferase 11)
- CHSY1 (chondroitin sulfate synthase 1)
- CLIP2 (CAP-Gly domain containing linker protein 2)
- CNOT7 (CCR4-NOT transcription complex subunit 7)
- COL1A2 (collagen type I alpha 2 chain)
- COPS7A (COP9 signalosome subunit 7A)
- CYCS (cytochrome c, somatic)
- CYP4V2 (cytochrome P450 family 4 subfamily V member 2)
- DHX40 (DEAH-box helicase 40)
- DMD (dystrophin)
- DNTTIP1 (deoxynucleotidyltransferase terminal interacting protein 1)
- DOCK9 (dedicator of cytokinesis 9)
- DTX4 (deltex E3 ubiquitin ligase 4)
- DUSP16 (dual specificity phosphatase 16)
- EFNB2 (ephrin B2)
- EGR3 (early growth response 3)
- EIF5AL1 (eukaryotic translation initiation factor 5A like 1)
- ENSG00000285901
- EPHB1 (EPH receptor B1)
- FADS1 (fatty acid desaturase 1)
- FAM184B (family with sequence similarity 184 member B)
- FAM76A (family with sequence similarity 76 member A)
- FAT4 (FAT atypical cadherin 4)
- FURIN (furin, paired basic amino acid cleaving enzyme)
- GAP43 (growth associated protein 43)
- GEMIN6 (gem nuclear organelle associated protein 6)
- GLCCI1 (glucocorticoid induced 1)
- GRIA1 (glutamate ionotropic receptor AMPA type subunit 1)
- HADHA (hydroxyacyl-CoA dehydrogenase trifunctional multienzyme complex subunit alpha)
- HAND2 (heart and neural crest derivatives expressed 2)
- HERC1 (HECT and RLD domain containing E3 ubiquitin protein ligase family member 1)
- HLTF (helicase like transcription factor)
- ID4 (inhibitor of DNA binding 4)
- IRX2 (iroquois homeobox 2)
- JAK1 (Janus kinase 1)
- KDM1A (lysine demethylase 1A)
- KIF1A (kinesin family member 1A)
- KIF5A (kinesin family member 5A)
- KLHL2 (kelch like family member 2)
- KMT2B (lysine methyltransferase 2B)
- LRP8 (LDL receptor related protein 8)
- MATR3 (matrin 3)
- MEF2A (myocyte enhancer factor 2A)
- MEGF9 (multiple EGF like domains 9)
- MINAR1 (membrane integral NOTCH2 associated receptor 1)
- MLXIP (MLX interacting protein)
- MRTFB (myocardin related transcription factor B)
- MTHFR (methylenetetrahydrofolate reductase)
- MTMR1 (myotubularin related protein 1)
- MUC6 (mucin 6, oligomeric mucus/gel-forming (gene/pseudogene))
- MYH10 (myosin heavy chain 10)
- NAV2 (neuron navigator 2)
- NCOR1 (nuclear receptor corepressor 1)
- NCS1 (neuronal calcium sensor 1)
- NELL2 (neural EGFL like 2)
- NEUROD6 (neuronal differentiation 6)
- NR4A3 (nuclear receptor subfamily 4 group A member 3)
- NR5A2 (nuclear receptor subfamily 5 group A member 2)
- OXSR1 (oxidative stress responsive kinase 1)
- PABPN1 (poly(A) binding protein nuclear 1)
- PCLO (piccolo presynaptic cytomatrix protein)
- PDZD2 (PDZ domain containing 2)
- PEDS1-UBE2V1 (PEDS1-UBE2V1 readthrough)
- PEG3 (paternally expressed 3)
- PFDN1 (prefoldin subunit 1)
- PLEKHH1 (pleckstrin homology, MyTH4 and FERM domain containing H1)
- POLR3A (RNA polymerase III subunit A)
- PPP1R9A (protein phosphatase 1 regulatory subunit 9A)
- PSD (pleckstrin and Sec7 domain containing)
- PXN (paxillin)
- RALGAPA2 (Ral GTPase activating protein catalytic subunit alpha 2)
- RB1CC1 (RB1 inducible coiled-coil 1)
- RBM22 (RNA binding motif protein 22)
- REEP1 (receptor accessory protein 1)
- RNF139 (ring finger protein 139)
- RNF41 (ring finger protein 41)
- RPL14 (ribosomal protein L14)
- RUSC1 (RUN and SH3 domain containing 1)
- SEC24A (SEC24 homolog A, COPII component)
- SEL1L (SEL1L adaptor subunit of SYVN1 ubiquitin ligase)
- SEMA6D (semaphorin 6D)
- SH3GLB1 (SH3 domain containing GRB2 like, endophilin B1)
- SIL1 (SIL1 nucleotide exchange factor)
- SLC16A14 (solute carrier family 16 member 14)
- SLC35F3 (solute carrier family 35 member F3)
- SLC35F5 (solute carrier family 35 member F5)
- SLC40A1 (solute carrier family 40 member 1)
- SLITRK4 (SLIT and NTRK like family member 4)
- SLTM (SAFB like transcription modulator)
- SMARCA2 (SWI/SNF related BAF chromatin remodeling complex subunit ATPase 2)
- SPCS3 (signal peptidase complex subunit 3)
- STIL (STIL centriolar assembly protein)
- STON2 (stonin 2)
- SYNJ2 (synaptojanin 2)
- TAF6L (TATA-box binding protein associated factor 6 like)
- TFDP1 (transcription factor Dp-1)
- TGIF2 (TGFB induced factor homeobox 2)
- TM9SF3 (transmembrane 9 superfamily member 3)
- TOM1L1 (target of myb1 like 1 membrane trafficking protein)
- TOP2B (DNA topoisomerase II beta)
- TRIM33 (tripartite motif containing 33)
- UBE2V1 (ubiquitin conjugating enzyme E2 V1)
- UTP18 (UTP18 small subunit processome component)
- VIM (vimentin)
- WDR45B (WD repeat domain 45B)
- WWP2 (WW domain containing E3 ubiquitin protein ligase 2)
- XPOT (exportin for tRNA)
- ZDHHC13 (zDHHC palmitoyltransferase 13)
- ZDHHC20 (zDHHC palmitoyltransferase 20)
- ZFPL1 (zinc finger protein like 1)
- ZFYVE26 (zinc finger FYVE-type containing 26)
- ZMYM6 (zinc finger MYM-type containing 6)
- ZSWIM4 (zinc finger SWIM-type containing 4)

Targets supported by HITS-CLIP, PAR-CLIP (85):
- ALAS1 (5'-aminolevulinate synthase 1)
- ALDH18A1 (aldehyde dehydrogenase 18 family member A1)
- ANP32B (acidic nuclear phosphoprotein 32 family member B)
- AP1G1 (adaptor related protein complex 1 subunit gamma 1)
- ARID5B (AT-rich interaction domain 5B)
- ATAD2B (ATPase family AAA domain containing 2B)
- ATP9A (ATPase phospholipid transporting 9A)
- BTBD3 (BTB domain containing 3)
- CEBPD (CCAAT enhancer binding protein delta)
- CGGBP1 (CGG triplet repeat binding protein 1)
- CLPTM1L (CLPTM1 like)
- COPS3 (COP9 signalosome subunit 3)
- COPS4 (COP9 signalosome subunit 4)
- CREBBP (CREB binding lysine acetyltransferase)
- DYNLL2 (dynein light chain LC8-type 2)
- DYRK1A (dual specificity tyrosine phosphorylation regulated kinase 1A)
- DYRK2 (dual specificity tyrosine phosphorylation regulated kinase 2)
- EIF2S3 (eukaryotic translation initiation factor 2 subunit gamma)
- EIF4B (eukaryotic translation initiation factor 4B)
- ELOVL5 (ELOVL fatty acid elongase 5)
- ENO1 (enolase 1)
- EWSR1 (EWS RNA binding protein 1)
- FOXK2 (forkhead box K2)
- GOLPH3 (golgi phosphoprotein 3)
- GSK3B (glycogen synthase kinase 3 beta)
- HIPK1 (homeodomain interacting protein kinase 1)
- HSP90AB1 (heat shock protein 90 alpha family class B member 1)
- HUWE1 (HECT, UBA and WWE domain containing E3 ubiquitin protein ligase 1)
- IGF1R (insulin like growth factor 1 receptor)
- KAT6A (lysine acetyltransferase 6A)
- KIF3B (kinesin family member 3B)
- KIF5B (kinesin family member 5B)
- LARP1 (La ribonucleoprotein 1, translational regulator)
- LGR4 (leucine rich repeat containing G protein-coupled receptor 4)
- MBNL1 (muscleblind like splicing regulator 1)
- MED13 (mediator complex subunit 13)
- MED13L (mediator complex subunit 13L)
- MOV10 (Mov10 RNA helicase)
- MSI2 (musashi RNA binding protein 2)
- MT-ND1 (mitochondrially encoded NADH dehydrogenase 1)
- MTCH2 (mitochondrial carrier 2)
- MTCL2 (microtubule crosslinking factor 2)
- MYC (MYC proto-oncogene, bHLH transcription factor)
- NACC1 (nucleus accumbens associated 1)
- NF1 (neurofibromin 1)
- NR6A1 (nuclear receptor subfamily 6 group A member 1)
- PHC3 (polyhomeotic homolog 3)
- PJA2 (praja ring finger ubiquitin ligase 2)
- PPP2R5D (protein phosphatase 2 regulatory subunit B'delta)
- PPP4R3B (protein phosphatase 4 regulatory subunit 3B)
- PPT1 (palmitoyl-protein thioesterase 1)
- PRAG1 (PEAK1 related, kinase-activating pseudokinase 1)
- PROK2 (prokineticin 2)
- PRPF8 (pre-mRNA processing factor 8)
- PTPN23 (protein tyrosine phosphatase non-receptor type 23)
- RBM27 (RNA binding motif protein 27)
- RC3H2 (ring finger and CCCH-type domains 2)
- RCOR1 (REST corepressor 1)
- RELA (RELA proto-oncogene, NF-kB subunit)
- RNF44 (ring finger protein 44)
- SEC61A1 (SEC61 translocon subunit alpha 1)
- SETD1A (SET domain containing 1A, histone lysine methyltransferase)
- SETD5 (SET domain containing 5)
- SF3B1 (splicing factor 3b subunit 1)
- SF3B3 (splicing factor 3b subunit 3)
- SF3B4 (splicing factor 3b subunit 4)
- SLAIN2 (SLAIN family member 2)
- SLC25A13 (solute carrier family 25 member 13)
- SMG1 (SMG1 nonsense mediated mRNA decay associated PI3K related kinase)
- SRPK1 (SRSF protein kinase 1)
- SUN1 (Sad1 and UNC84 domain containing 1)
- TET2 (tet methylcytosine dioxygenase 2)
- TMTC3 (transmembrane O-mannosyltransferase targeting cadherins 3)
- TSLIG3B (tRNA splicing ligase complex subunit 3B)
- TSN (translin)
- TUBB (tubulin beta class I)
- UBAP2 (ubiquitin associated protein 2)
- UBN2 (ubinuclein 2)
- UHRF2 (ubiquitin like with PHD and ring finger domains 2)
- XPO1 (exportin 1)
- XPR1 (xenotropic and polytropic retrovirus receptor 1)
- YTHDF3 (YTH N6-methyladenosine RNA binding protein F3)
- ZFR (zinc finger RNA binding protein)
- ZNF462 (zinc finger protein 462)
- ZNFX1 (zinc finger NFX1-type containing 1)

Targets supported by PAR-CLIP (1982):
AAK1, AAR2, AARS1, AASDHPPT, ABCF2, ABHD10, ABHD18, ABHD4, ABHD5, ABI1, ABITRAM, ABRAXAS1, ACD, ACKR3, ACO1, ACSL3, ACTB, ACTN1, ACTR1B, ACTR2, ACTR3, ACVR1, ACVR2A, ACVR2B, ADAM10,
ADAM11, ADAM9, ADAR, ADD3, ADGRA3, ADGRE5, ADGRG1, ADIPOR1, ADIPOR2, ADNP, ADNP2, ADPGK, ADRM1, AEN, AFF1, AFTPH, AGFG1, AGGF1, AGL, AGO2, AGPAT1, AGPS, AGTRAP, AHR, AHSA1,
AIFM2, AKAP1, AKAP11, AKAP12, AKAP8, AKIRIN1, AKT3, ALDH9A1, ALG10B, ALG3, ALG8, ALS2, AMER1, AMFR, AMMECR1, AMMECR1L, AMOTL1, AMOTL2, ANKFY1, ANKHD1-EIF4EBP3, ANKIB1, ANKRA2, ANKRD27, ANKRD42, ANKRD44,
ANKRD46, ANLN, ANO5, ANP32A, ANXA2, ANXA4, ANXA5, ANXA7, AP3M1, AP4E1, AP5M1, API5, APIP, APOBEC3D, APOOL, APPBP2, AQP3, ARF3, ARFGAP2, ARFGEF1, ARFIP2, ARHGAP11A, ARHGAP12, ARHGAP18, ARHGDIB,
ARID2, ARIH1, ARK2N, ARL1, ARL2BP, ARL4C, ARL5B, ARL8B, ARLN, ARMC10, ARMC6, ARNT, ARPP19, ARRDC1, ASAH1, ASAP1, ASB1, ASB6, ASB7, ASCC3, ASH1L, ASNSD1, ASPH, ASPM, ASXL2,
ATAD1, ATF1, ATF2, ATF3, ATF6, ATF7, ATF7IP, ATG14, ATG16L1, ATG5, ATG9A, ATL3, ATM, ATP11A, ATP13A1, ATP13A3, ATP1A1, ATP1B3, ATP5PO, ATP6V0B, ATP6V0E1, ATP6V1B2, ATP6V1C1, ATP6V1D, ATP8A1,
ATP8B2, ATPAF2, ATRX, ATXN1, ATXN7-1, ATXN7L3B, AUTS2, AVL9, AZIN1, B3GNT2, B4GALNT1, B4GALT5, B4GALT6, BABAM2, BACH1, BAG1, BAHD1, BARD1, BAZ1B, BAZ2A, BAZ2B, BBC3, BCAT1, BCL10, BCL2,
BCL3, BCL7A, BCL9L, BCLAF1, BCOR, BDNF, BEND3, BHLHE40, BICRA, BIRC5, BIRC6, BLOC1S6, BLTP1, BMF, BMI1, BMP2K, BMPR2, BNC2, BRAF, BRD4, BRD7, BRD8, BRI3BP, BRINP3, BRMS1L,
BROX, BSG, BTBD7, BTG2, BUD31, BZW2, C19orf44, C1QL3, C1RL, C22orf46P, C3orf38, C4orf46, C5orf15, C5orf22, C5orf24, C6orf136, C6orf47, C7orf25, CA13, CACUL1, CACYBP, CAD, CALCOCO2, CALD1, CALR,
CAMK2D, CAMTA1, CAND1, CANX, CAPN2, CAPN7, CAPNS1, CARHSP1, CARM1, CASC3, CASP10, CASP6, CASP7, CASP8, CAST, CASTOR1, CAT, CAV1, CBFA2T2, CBL, CBR1, CCAR1, CCAR2, CCDC47, CCDC59,
CCDC71, CCDC85C, CCL22, CCL4, CCNE2, CCNG2, CCNI, CCNJ, CCNK, CCNT1, CCNT2, CCR5, CCT4, CD164, CD2AP, CD44, CD80, CD83, CDC14A, CDC23, CDC42EP1, CDC42EP4, CDC42SE2, CDC50A, CDK16,
CDK17, CDK2, CDK4, CDK6, CDK8, CDKL1, CDKN1A, CDKN1B, CDKN2AIP, CDKN3, CDV3, CEBPB, CECR2, CELF1, CEMIP2, CEP350, CEP55, CERS2, CERS5, CFL1, CFLAR, CHAMP1, CHCHD6, CHD1, CHD3,
CHD4, CHD6, CHD7, CHD8, CHD9, CHKA, CHMP7, CHORDC1, CHP1, CHTF8, CHTOP, CIDEB, CILK1, CITED4, CKAP2, CKAP5, CLCN3, CLCN6, CLN3, CLN6, CLOCK, CLTA, CLTC, CMAS, CNOT1,
CNOT2, CNOT4, CNOT6, CNOT8, CNOT9, CNR1, COA4, COASY, COG8, COL25A1, COMMD1, COMMD2, COPA, COPB1, COPG2, CORO1C, COX10, COXFA4, CPA4, CPEB2, CPEB3, CPEB4, CPNE5, CPOX, CPSF6,
CPSF7, CREB3L2, CREBRF, CREG1, CRK, CRKL, CRNKL1, CRTC2, CRYZ, CS, CSNK1G3, CSNK2A1, CSNK2A2, CSRNP1, CTDSPL2, CTNNB1, CTNND1, CTSA, CTTNBP2NL, CUL5, CUX1, CWC22, CXCR4, CYB5R3, CYBRD1,
CYSTM1, CYTH4, DAB2, DAB2IP, DAG1, DARS1, DAZAP1, DAZAP2, DCAF1, DCAF13, DCAF15, DCAF6, DCAKD, DCK, DCLRE1A, DCP1A, DCP2, DCTD, DCUN1D4, DDAH1, DDHD1, DDX18, DDX19A, DDX21, DDX23,
DDX39B, DDX3X, DDX3Y, DDX5, DDX60, DEDD, DELE1, DEMA1, DENND1C, DENND4B, DENND4C, DENND5A, DENND5B, DEPDC1, DERA, DERL1, DESI1, DESI2, DFFA, DGKG, DGKH, DGUOK, DHCR24, DHDDS, DHX29,
DHX30, DHX33, DHX34, DHX35, DHX8, DICER1, DIDO1, DIMT1, DIP2B, DIS3, DLAT, DLG5, DMXL2, DNAAF5, DNAH3, DNAJA2, DNAJA3, DNAJB2, DNAJB4, DNAJB9, DNAJC14, DNAJC9, DNMT1, DNTTIP2, DONSON,
DOP1A, DOT1L, DPF2, DPY19L1, DR1, DRAM1, DRG2, DSG2, DSTYK, DTL, DTWD1, DUSP1, DUSP10, DUSP18, DUSP28, DUSP7, DUT, DVL3, DYNC1H1, DYNC1LI1, DYNLRB1, E2F3, E2F5, E2F6, E2F7,
E2F8, EAF1, EARS2, ECH1, EDA2R, EDEM1, EDRF1, EEF1A1, EEF2, EFCAB14, EFNA2, EFR3A, EGLN1, EGR1, EID1, EIF1AD, EIF2A, EIF2S1, EIF3A, EIF3B, EIF3G, EIF3H, EIF3M, EIF4A1, EIF4G1,
EIF4G3, EIF5, ELK3, ELK4, ELL2, ELMO1, ELMOD2, ELOA, ELP2, ELP6, EMC6, EML4, EMP3, ENC1, ENDOD1, ENPP4, ENSG00000254692, ENSG00000260272, ENSG00000284292, ENTPD7, EP300, EPAS1, EPB41L2, EPB41L4A, EPC1,
EPC2, EPDR1, EPRS1, EPS15L1, EPS8, ERBIN, ERCC3, ERCC4, ERCC6L2, ERG28, ERH, ERLEC1, ERLIN2, ERO1A, ESD, ETF1, ETFA, ETNK1, ETV3, ETV5, ETV6, EVA1C, EVI2A, EYA3, F11R,
FAABTP, FADD, FAF2, FAM107B, FAM117A, FAM117B, FAM120A, FAM120AOS, FAM120B, FAM133B, FAM135A, FAM168B, FAM171B, FAM193A, FAM217B, FAM222B, FAM50A, FAM8A1, FAM91A1, FAR1, FARSA, FARSB, FASN, FAT1, FBXO22,
FBXO30, FBXO31, FBXO38, FBXW11, FBXW2, FBXW7, FCF1, FCHSD2, FDFT1, FEM1C, FERMT1, FERMT3, FEZ2, FHIP1A, FHIP1B, FHIP2A, FIGN, FITM2, FIZ1, FLVCR1, FMNL2, FNBP4, FNDC3A, FNDC3B, FNIP1,
FOSL2, FOXJ3, FOXK1, FOXN2, FOXO3, FOXRED2, FRMD5, FRS2, FRYL, FSBP, FUCA2, FUNDC1, FUS, FYRD1, FZD1, FZD10, FZD5, FZD6, G3BP1, G3BP2, G6PC3, G6PD, GAB1, GABARAPL1, GALNT10,
GALNT7, GANAB, GAS1, GAS2L3, GAS7, GATAD2A, GBP6, GCN1, GCNT2, GDE1, GDF11, GEMIN2, GFM2, GGA2, GID4, GID8, GINS3, GLCE, GLG1, GMFB, GNB1, GNL1, GNL3L, GNPDA1, GNS,
GOLM2, GON4L, GOSR2, GOT2, GPANK1, GPATCH11, GPATCH8, GPCPD1, GPD1L, GPER1, GPHN, GPN2, GPR107, GPR157, GPR63, GPRC5A, GPRIN3, GPT2, GPX8, GRAMD1B, GRB2, GRINA, GRK5, GRPR, GRSF1,
GSDME, GSTCD, GSTP1, GTF2A2, GTF2H4, GTF3C2, GTF3C3, GTF3C4, GTF3C5, GTPBP1, GTPBP10, GTPBP2, GUCA1B, GXYLT1, H2AZ1, H2AZ2, H2BC5, H2BC8, H4C5, HACD2, HAPSTR1, HAUS2, HBEGF, HCFC1, HDAC2,
HDAC5, HDGF, HDGFL2, HDLBP, HEATR1, HECA, HEG1, HELLS, HGF, HIBCH, HIF1AN, HIGD2A, HINT1, HIPK2, HIPK3, HIST1H3B, HIVEP1, HIVEP2, HLA-DMB, HLA-DPA1, HLA-DRB1, HMCES, HMG20A, HNRNPA0, HNRNPA3,
HNRNPAB, HNRNPF, HNRNPH2, HNRNPM, HNRNPU, HNRNPUL1, HOMER1, HOMEZ, HOXA11, HOXA13, HOXC6, HPS3, HROB, HS2ST1, HS6ST3, HSBP1, HSPA5, HSPA9, HSPH1, HTT, HYCC2, IARS1, IARS2, ICE1, ICMT,
IDH3A, IER2, IFI44L, IFIT2, IFITM3, IFNAR1, IFNGR2, IKZF3, IL1RAP, IL6ST, IMMT, IMPA1, ING3, INO80, INO80D, INPP4B, INPP5K, INPPL1, INSR, INTS12, INTS14, INTS2, INTS3, IP6K2, IPO11,
IPO4, IPO5, IPO8, IQGAP1, IRF2, IRF2BP2, IRF4, IRS1, ITGA3, ITGAL, ITGB1, ITM2A, ITPR3, ITPRID2, ITPRIP, ITSN2, IZUMO1R, JADE1, JADE3, JAK3, JARID2, JCAD, JMJD1C, JMJD8, JOSD1,
JPT1, JPT2, KANSL1L, KAT6B, KATNAL1, KBTBD2, KBTBD4, KCMF1, KCNK3, KCNV2, KCTD1, KCTD12, KCTD20, KDELR1, KDM2A, KDM2B, KDM3B, KDM4A, KDM5B, KDM5C, KDM6A, KHSRP, KIAA0040, KIAA0232, KIAA0930,
KIAA1549, KIAA1755, KIF18B, KIF1B, KIF20B, KIF21A, KIF23, KIF2A, KIFAP3, KITLG, KLF11, KLF13, KLF3, KLF6, KLHL11, KLHL15, KLHL17, KLHL21, KLHL24, KLHL42, KMT2C, KMT2D, KMT2E, KNTC1, KPNA3,
KPNA4, KPNA5, KPNA6, KRT10-AS1, KRT80, L3MBTL3, LAMA5, LAMP2, LAMTOR3, LARP4B, LAT2, LATS1, LATS2, LBR, LCLAT1, LCOR, LDLRAD3, LEPROT, LETMD1, LGALS8, LIFR, LIMD2, LINC02693, LIPA, LMBRD1,
LMBRD2, LMNB1, LMNB2, LNPEP, LNX2, LOC112694756, LOC128125816, LOC128125822, LONRF1, LONRF3, LPCAT3, LPP, LPXN, LRIF1, LRP12, LRPPRC, LRRC41, LRRC58, LRRC59, LSM14A, LSM14B, LTA, LTBR, LTN1, LUC7L2,
LYN, LYST, MACC1, MACF1, MACROD2, MADD, MAFF, MAGEE1, MAGOH, MANEAL, MAP1B, MAP1S, MAP3K1, MAP3K2, MAP3K5, MAP4K3, MAPK1, MAPK6, MAPK8, MAPK8IP2, MAPKAPK2, MAPRE2, MARCHF2, MARCHF9, MARF1,
MARK1, MARS2, MARVELD2, MASTL, MAX, MBD2, MBD5, MBD6, MBNL3, MBOAT1, MBOAT7, MCCC2, MCF2L, MCFD2, MCL1, MCM2, MCMBP, MCUR1, MDC1, MDM2, MDM4, MDN1, MED14, MED20, MED23,
MED6, MEF2D, MEPCE, MET, METTL9, MEX3B, MEX3C, MFAP3, MFHAS1, MFN2, MFSD1, MGA, MGAT1, MGAT2, MGRN1, MIDN, MIEF1, MIER1, MIER3, MIGA2, MIS12, MKNK2, MLF2, MLLT10, MMADHC,
MMD, MMGT1, MNDA, MOB1A, MOB1B, MON1A, MORF4L2, MPST, MR1, MRPL2, MRPL3, MRPL35, MRPL37, MRPL39, MRPL49, MRPL58, MRPS31, MRPS33, MRPS7, MS4A1, MSANTD3, MSANTD7, MSL2, MT-ATP6, MT-CO1,
MT-CO2, MT-CO3, MT-CYB, MT-ND2, MTARC1, MTERF3, MTFR1, MTMR12, MTMR6, MTREX, MTX3, MXI1, MYADM, MYB, MYCBP, MYH11, MYH9, MYLIP, MYNN, MYO1E, MYO6, MYPOP, MZT1, N4BP2L2, NAA15,
NAA25, NAA40, NAA60, NAB1, NACC2, NAE1, NAMPT, NAXD, NCAPD3, NCAPH, NCBP3, NCK2, NCKAP1L, NCOA1, NCOA6, NCOA7, NCSTN, NDFIP1, NDST1, NDST2, NDUFAF4, NDUFB10, NECTIN2, NECTIN3, NEK7,
NELFCD, NET1, NEURL1, NEXMIF, NFAT5, NFATC3, NFE2L2, NFIB, NFKBIA, NFYC, NGRN, NHERF2, NHLRC2, NIBAN1, NID1, NIF3L1, NIN, NISCH, NKTR, NME1, NME6, NNT, NOB1, NOC3L, NOL12,
NOLC1, NONO, NOP10, NOP56, NOTCH2, NPAT, NPM1, NPRL3, NR1D2, NR2C2, NR2F6, NR3C1, NR4A1, NRBP1, NRIP1, NRM, NRP2, NSD1, NSD3, NSMF, NT5C2, NTAQ1, NTRK2, NUCKS1, NUDCD1,
NUDT3, NUDT9, NUFIP2, NUMB, NUP133, NUP153, NUP155, NUP160, NUP188, NUP205, NUP210, NUP35, NUP37, NUP43, NUP58, NUP62, NUP98, NXF1, NXN, OAS2, OASL, OAZ2, OBI1, ODR4, OGT,
OLFM1, OPA1, ORAI2, ORC2, ORMDL3, OSBP, OSBPL7, OSTM1, OTUB1, OTUD3, OTUD4, OTUD5, OTUD6B, OTX1, OXR1, OXSM, P4HA2, PABIR1, PAFAH1B1, PAFAH2, PAICS, PAK1IP1, PALM2, PALM2AKAP2, PALS1,
PAM, PAN2, PANK4, PAPOLA, PAPOLG, PAQR4, PARD3, PARP12, PARP8, PARP9, PAXBP1, PAXIP1, PBRM1, PBX1, PCBP2, PCDH10, PCDHGB6, PCF11, PCM1, PDCD11, PDCD2, PDE12, PDE3A, PDE4B, PDE4D,
PDE7B, PDIK1L, PDK3, PDLIM5, PDZD8, PEA15, PEMT, PERP, PFN1, PGAM5, PGBD1, PGM1, PHAF1, PHC2, PHF13, PHF14, PHF20, PHF8, PHLDA3, PHLPP2, PHTF2, PI4KB, PIAS1, PIAS2, PICALM,
PIGC, PIGQ, PIK3C2A, PIK3R3, PIK3R4, PIKFYVE, PIN1, PIP4K2A, PIP4K2B, PITPNB, PLA2G15, PLAG1, PLAGL2, PLCG2, PLCL1, PLCL2, PLEKHF2, PLEKHG1, PLK1, PLK3, PLRG1, PMP22, PNRC2, POLH, POLK,
POLQ, POLR1B, POLR2B, POR, POU2AF1, POU2F1, PPA2, PPARGC1A, PPHLN1, PPIF, PPIL4, PPM1A, PPP1CA, PPP1CB, PPP1CC, PPP1R12A, PPP1R15A, PPP1R15B, PPP1R21, PPP1R37, PPP2CB, PPP2R1A, PPP2R5C, PPP2R5E, PPP3CB,
PPP3R1, PPP6R3, PPTC7, PRAME, PRCC, PRDM1, PRDM2, PRDM4, PRDX6, PRELID3B, PRKAB1, PRKAB2, PRKAR1A, PRMT5, PRNP, PRP4K, PRPF31, PRPF4, PRR14, PRRC2A, PRRC2C, PRSS21, PRSS23, PSEN1, PSMA1,
PSMA2, PSMA7, PSMB4, PSMB6, PSMB7, PSMC5, PSME4, PSRC1, PTAFR, PTAR1, PTBP2, PTBP3, PTCD1, PTGFRN, PTGS2, PTPN11, PTPN12, PTPN14, PTPN4, PUM1, PUM2, PURA, PURB, QARS1, QKI,
QRICH1, QSER1, QSOX2, R3HCC1L, RAB10, RAB11FIP1, RAB11FIP2, RAB14, RAB18, RAB1B, RAB21, RAB23, RAB2A, RAB39B, RAB3GAP2, RAB5C, RAB7A, RAB8A, RAB8B, RAB9A, RABGAP1, RAC1, RAD23B, RALBP1, RANBP6,
RANGAP1, RAP1GAP2, RAP2A, RAPGEF2, RARA, RASA1, RASAL2, RAVER1, RB1, RBBP5, RBBP6, RBBP7, RBBP8, RBIS, RBM12B, RBM14, RBM15, RBM23, RBM26, RBM38, RBM47, RBMS1, RBX1, RC3H1, RDH11,
RDX, REEP5, REL, RELL1, RETREG2, REV3L, RFC1, RFFL, RFWD3, RFX1, RFX7, RFXANK, RGL1, RGS1, RHEBL1, RHOBTB3, RHOC, RHOH, RHOT1, RIC1, RIC8B, RICTOR, RIF1, RIN2, RINT1,
RIOX1, RIPK1, RLF, RLIM, RMND5A, RMP24, RNF10, RNF103, RNF11, RNF125, RNF145, RNF157, RNF166, RNF167, RNF169, RNF19A, RNF213, RNF38, RNF40, RNF5, RNGTT, RNLS, RNMT, RORA, RPA1,
RPAP1, RPGRIP1L, RPL11, RPL19, RPL28, RPL37, RPLP0, RPLP2, RPRD1B, RPRD2, RPS29, RPS4Y1, RRAGD, RRAS2, RRM2B, RSBN1, RSBN1L, RSF1, RSRC2, RSU1, RTCB, RTF1, RTN3, RTN4, SACK1A,
SAMD1, SAMD4A, SAMD8, SAMD9, SASS6, SATB1, SBF1, SBNO2, SC5D, SCAF11, SCAMP2, SCAP, SCD, SDF2, SEC11A, SEC16A, SEC22A, SEC23A, SEC23B, SEC24C, SEC24D, SEC62, SEMA3A, SEMA7A, SENP2,
SENP5, SEPTIN11, SERBP1, SERINC3, SERTAD2, SERTAD3, SESN1, SESTD1, SETD1B, SETD2, SETD7, SETX, SF1, SF3A3, SFPQ, SFT2D2, SGPP1, SH3BP4, SH3PXD2A, SHB, SHC1, SHISA5, SHOC2, SIDT1, SIGMAR1,
SIN3A, SIN3B, SIRT1, SIRT5, SIRT7, SKI, SKIL, SLAMF1, SLAMF6, SLC15A3, SLC15A4, SLC16A1, SLC16A3, SLC16A6, SLC22A15, SLC25A24, SLC25A3, SLC25A37, SLC25A39, SLC25A51, SLC26A2, SLC2A1, SLC30A4, SLC30A7, SLC33A1,
SLC35A5, SLC35B2, SLC35C1, SLC35F1, SLC36A1, SLC36A4, SLC38A1, SLC38A2, SLC39A10, SLC39A14, SLC41A1, SLC43A1, SLC44A1, SLC44A2, SLC49A4, SLC6A9, SLC71A2, SLC7A1, SLU7, SMAD2, SMAD4, SMAD5, SMAD6, SMARCC1, SMC4,
SMCR8, SMG5, SMG7, SMIM13, SNRK, SNRNP200, SNRPA, SNRPD3, SNTB1, SNTB2, SNX12, SOD2, SOS1, SOWAHA, SOX4, SOX9, SP1, SP110, SPC25, SPEN, SPHK2, SPIDR, SPIN1, SPIN3, SPINDOC,
SPINT1, SPNS1, SPOPL, SPRED1, SPRED2, SPRING1, SPRY4, SRCAP, SREBF1, SRP9, SRRM2, SRSF1, SRSF11, SRSF4, SRSF5, SS18, SSR3, ST3GAL1, ST6GAL1, ST7, STAG2, STAM, STARD4, STARD7, STAU1,
STC2, STEAP4, STIM1, STK17B, STK26, STK35, STK38, STK38L, STK40, STOM, STRAP, STRN, STRN3, STT3B, STX10, STX2, STXBP6, STYX, SUB1, SUFU, SUPT16H, SUPT6H, SYNCRIP, SYNGR1, SYNGR3,
SYNPO, SYPL1, TAB2, TACC1, TACC2, TADA2B, TAF1, TAF13, TANC2, TANK, TAOK1, TAOK2, TAPBP, TARS2, TAX1BP1, TBC1D15, TBC1D2B, TBC1D31, TBC1D4, TBC1D9B, TBCD, TBCEL, TBL1XR1, TCEA1, TCEAL9,
TCERG1, TCF20, TCF4, TCF7, TCF7L2, TEAD1, TENT5A, TENT5C, TES, TET1, TET3, TEX10, TFAP4, TFRC, TGFBR3, TGIF1, TGOLN2, THAP12, THOC2, THUMPD1, THUMPD3, TIGAR, TIMCC, TIMM50, TIMP1,
TINF2, TIPARP, TJP2, TKT, TLE4, TLK1, TLR10, TM7SF3, TM9SF2, TMBIM1, TMBIM4, TMC5, TMED10, TMED2, TMED5, TMED8, TMEM11, TMEM117, TMEM135, TMEM147, TMEM164, TMEM167A, TMEM170A, TMEM179B, TMEM184B,
TMEM201, TMEM209, TMEM222, TMEM237, TMEM245, TMEM248, TMEM254, TMEM258, TMEM259, TMEM263, TMEM33, TMEM41B, TMEM45A, TMEM50A, TMEM59, TMEM60, TMEM63B, TMEM70, TMEM87A, TMEM97, TMEM9B, TMPO, TMTC4, TMX3, TNFAIP3,
TNFRSF10B, TNFRSF10D, TNFRSF1A, TNPO1, TNRC6A, TNRC6B, TNRC6C, TOB1, TOB2, TOPBP1, TOR1A, TOR1AIP2, TOX, TP53INP1, TP63, TPD52, TPI1, TPM4, TPR, TPX2, TRAK2, TRAM1, TRAPPC10, TRAPPC3, TRIB1,
TRIB2, TRIB3, TRIM2, TRIM22, TRIM26, TRIM32, TRIM38, TRIM39-RPP21, TRIM68, TRIM71, TRIP10, TRIP11, TRMT13, TRRAP, TSHZ2, TSR1, TTC14, TTC17, TTC21B, TTC33, TTI1, TTLL11, TTLL5, TUBA1B, TUBB4B,
TUBG1, TULP4, TXLNG, TXN2, TXNDC11, TXNRD1, TYW2, UBA1, UBAP2L, UBB, UBE2D3, UBE2E1, UBE2E2, UBE2G1, UBE2J1, UBE2Q1, UBE2T, UBE2V2, UBE2W, UBE3A, UBE4A, UBL3, UBLCP1, UBP1, UBR4,
UBXN2A, UBXN7, UBXN8, UCK2, UFL1, UFSP2, UHMK1, UMAD1, UNKL, UQCRB, UQCRC1, UQCRQ, USP10, USP16, USP22, USP28, USP3, USP30, USP31, USP37, USP42, USP53, USP6NL, USP7, USP9X,
USPL1, VAMP2, VAMP4, VANGL1, VAPA, VAPB, VEZF1, VGLL4, VHL, VKORC1, VMA21, VOPP1, VPS13A, VPS37A, VPS39, VPS51, VPS54, VPS9D1, VTI1A, WAC, WARS1, WASL, WDR3, WDR33, WDR36,
WDR43, WDR44, WDR59, WDR5B, WDR7, WDR76, WDR89, WIPF2, WIPI2, WIZ, WLS, WNK1, WNK4, WNT10A, WTAP, XAB2, XIAP, XPO4, XPO7, XRCC4, XTBD1, YARS2, YES1, YIPF2, YLPM1,
YME1L1, YPEL5, YTHDF1, YWHAG, YWHAH, YWHAQ, YY1, YY1AP1, ZBED1, ZBED5, ZBED6, ZBTB1, ZBTB17, ZBTB2, ZBTB20, ZBTB25, ZBTB33, ZBTB34, ZBTB37, ZBTB39, ZBTB4, ZBTB40, ZBTB43, ZBTB7A, ZC2HC1A,
ZC2HC1B, ZC3H12C, ZC3H13, ZC3H4, ZC3HAV1, ZCCHC3, ZCCHC8, ZDHHC3, ZDHHC7, ZEB1, ZFAND1, ZFAND3, ZFAND6, ZFAT, ZFHX3, ZFP14, ZFP36L1, ZFP62, ZFP91, ZHX1, ZIC5, ZKSCAN1, ZKSCAN2, ZMAT3, ZMYM3,
ZNF100, ZNF107, ZNF121, ZNF143, ZNF160, ZNF184, ZNF197, ZNF207, ZNF217, ZNF24, ZNF250, ZNF263, ZNF264, ZNF275, ZNF280C, ZNF281, ZNF292, ZNF318, ZNF335, ZNF365, ZNF367, ZNF37A, ZNF384, ZNF385B, ZNF398,
ZNF410, ZNF420, ZNF426, ZNF429, ZNF43, ZNF430, ZNF436, ZNF449, ZNF460, ZNF473, ZNF493, ZNF503, ZNF506, ZNF512B, ZNF514, ZNF519, ZNF548, ZNF551, ZNF594, ZNF611, ZNF638, ZNF644, ZNF652, ZNF654, ZNF655,
ZNF675, ZNF678, ZNF680, ZNF682, ZNF695, ZNF704, ZNF708, ZNF714, ZNF724, ZNF728, ZNF737, ZNF746, ZNF766, ZNF800, ZNF804A, ZNF805, ZNF827, ZNF83, ZNF839, ZNF843, ZNF883, ZNF91, ZNF92, ZRANB1, ZRANB2,
ZSCAN25, ZSCAN29, ZSWIM1, ZSWIM6, ZUP1, ZW10, ZYX

Targets supported by qCLASH (1):
- MT-ND5 (mitochondrially encoded NADH dehydrogenase 5)
